Apraxias
Homo sapiens, Enrichr library DisGeNET

Set type: genes associated with a disease
Resource: https://www.disgenet.org

Genes (43):
- TREM2 (triggering receptor expressed on myeloid cells 2)
- TTC19 (tetratricopeptide repeat domain 19)
- FXN (frataxin)
- GRN (granulin precursor)
- FOXP2 (forkhead box P2)
- AFP (alpha fetoprotein)
- SNX14 (sorting nexin 14)
- PTPN22 (protein tyrosine phosphatase non-receptor type 22)
- IL2RB (interleukin 2 receptor subunit beta)
- POLG (DNA polymerase gamma, catalytic subunit)
- FOXG1 (forkhead box G1)
- ANKRD55 (ankyrin repeat domain 55)
- MECP2 (methyl-CpG binding protein 2)
- SMUG1 (single-strand-selective monofunctional uracil-DNA glycosylase 1)
- TBP (TATA-box binding protein)
- SRPX2 (sushi repeat containing protein X-linked 2)
- APOE (apolipoprotein E)
- TREX1 (three prime repair exonuclease 1)
- TMEM106B (transmembrane protein 106B)
- PRNP (prion protein (Kanno blood group))
- VCP (valosin containing protein)
- SETX (senataxin)
- STAT4 (signal transducer and activator of transcription 4)
- IL2RA (interleukin 2 receptor subunit alpha)
- PSEN1 (presenilin 1)
- BCL11A (BCL11 transcription factor A)
- AARS2 (alanyl-tRNA synthetase 2, mitochondrial)
- GRIN2A (glutamate ionotropic receptor NMDA type subunit 2A)
- NHLRC1 (NHL repeat containing E3 ubiquitin protein ligase 1)
- C9orf72 (C9orf72-SMCR8 complex subunit)
- APTX (aprataxin)
- MAPT (microtubule associated protein tau)
- EBF3 (EBF transcription factor 3)
- TYROBP (transmembrane immune signaling adaptor TYROBP)
- PTPN2 (protein tyrosine phosphatase non-receptor type 2)
- CD247 (CD247 molecule)
- EPM2A (EPM2A glucan phosphatase, laforin)
- CHMP2B (charged multivesicular body protein 2B)
- UBE3A (ubiquitin protein ligase E3A)
- TYK2 (tyrosine kinase 2)
- MRE11 (MRE11 double strand break repair nuclease)
- ATP1A2 (ATPase Na+/K+ transporting subunit alpha 2)
- CSF1R (colony stimulating factor 1 receptor)
